GO0042325 regulation of phosphorylation
Mus musculus, miEAA, miRWalk GO mature

microRNAs (11):
- mmu-miR-9-5p
- mmu-miR-136-5p
- mmu-miR-301b-3p
- mmu-miR-24-3p
- mmu-miR-149-5p
- mmu-miR-34b-5p
- mmu-miR-15a-5p
- mmu-miR-7b-5p
- mmu-miR-126a-3p
- mmu-miR-340-5p
- mmu-miR-17-5p
